GO term: L-DOPA receptor activity
Species: Macaca mulatta
Database: Gene Ontology annotations
Description: Combining with L-DOPA to initiate a change in cell activity. L-DOPA is the modified amino acid (2S)-2-amino-3-(3,4-dihydroxyphenyl) propanoic acid, and is the precursor to dopamine, norepinephrine (noradrenaline) and epinephrine.
Identifier: GO:0035643
Synonyms: L-beta-(3,4-Dihydroxyphenyl)alanine receptor activity
Parent terms: is a neuropeptide receptor activity
Aspect: molecular function
Evidence codes: IBA biological aspect of ancestor; IEA electronic annotation

Genes annotated directly (1):
- GPR143 (G protein-coupled receptor 143): enables, IBA; IEA
